# transcription preinitiation complex assembly

Organism: Candida dubliniensis CD36
Source: Gene Ontology annotations
Aspect: biological process
Evidence codes: IEA electronic annotation

The formation of a large multiprotein-DNA complex that self-assembles on gene promoter through the sequential recruitment of the general initiation factors that compose the preinitiation complex (PIC). The PIC engages the RNA polymerase on its DNA template strand and sparks polymerization of the first few RNA nucleotides.

Genes annotated directly (3):
- SUA71 (transcription factor TFIIB): acts upstream of or within, IEA
- BRF1 (transcription factor TFIIIB subunit): acts upstream of or within, IEA
- SUA72 (Sua72p): acts upstream of or within, IEA

Further genes annotated to more specific terms (1):
CD36_17420

Identifier: GO:0070897
Synonyms: DNA-dependent transcriptional preinitiation complex assembly; DNA-templated transcriptional preinitiation complex assembly
Parent terms: is a protein-DNA complex assembly; part of DNA-templated transcription initiation
Child terms with annotated genes: RNA polymerase I preinitiation complex assembly (1)
